# sma-9 (Transcription factor sma-9)

Organism: Caenorhabditis elegans
Source: TFLink, small- and large-scale evidence

Targets (2383):
clec-170, cri-2, dyci-1, rsp-8, gakh-1, dhhc-9, srp-7, anc-1, crb-3, ent-6, rab-7, pyk-2, asp-4, taap-1, afmd-1, pas-7, cest-34, epg-9, gmn-1, gbf-1, fasn-1, fust-1, npp-6, aat-4, nap-1,
eri-6, acr-15, cpg-3, arrd-19, ndx-6, glc-1, czw-1, sru-7, bir-1, alh-13, lmp-2, smc-4, hpo-9, emb-1, sfxn-1.2, atg-16.1, usp-48, mrs-2, bcat-1, nhl-2, ztf-7, vha-12, gpb-2, zwl-1, cyp-13A1,
mrpl-17, swt-4, pdi-6, dmd-6, daf-3, rpn-11, mboa-2, cec-5, cln-3.1, pqn-52, let-504, prp-31, tra-4, sma-9, lmd-3, ddx-15, hir-1, hxk-2, copg-1, ins-35, fbxa-60, mrpl-39, ints-1, vab-10, cyp-34A8,
rpsa-1, haf-3, sel-9, prk-2, dbt-1, pole-1, fbxa-69, lin-25, patr-1, vig-1, mdf-2, sop-3, lec-1, ifg-1, sod-4, gldc-1, rpt-3, ttll-4, snf-10, tyr-3, madf-2, rpy-1, hrg-2, adh-1, lec-3,
hyl-1, gst-16, ergi-3, plrg-1, npp-3, his-72, lpd-9, coh-1, gei-15, rabx-5, ant-1.1, par-5, gpcp-1, tctn-1, rpt-1, swt-1, spp-1, pdi-1, spcs-3, aps-1, snb-1, dnj-25, thoc-3, pro-1, rsp-5,
sph-1, del-10, pas-3, ceh-39, col-185, nhr-58, ubh-4, wve-1, ulp-2, alh-5, rpn-6.1, pcp-1, chin-1, gcy-33, sorf-1, exos-8, clsp-1, mboa-7, ire-1, fipr-22, icd-2, cul-3, lec-5, gei-6, ugt-16,
glr-3, pgph-2, tln-1, tag-243, shpk-1, tmbi-4, egrh-2, nola-3, ddp-1, rsp-1, madf-10, fbxa-77, vbh-1, lfi-1, timm-23, eif-2Bgamma, taf-3, cyp-33C4, sqv-6, cct-2, cdr-7, hcp-6, ldh-1, rol-3, enri-1,
dsh-2, gras-1, air-2, dpy-30, dgat-2, ugt-32, rheb-1, csb-1, bcmo-2, fkb-2, ugt-46, cyp-33A1, gly-7, clec-241, maph-1.1, pnk-1, hmit-1.1, egl-30, eif-3.J, erh-1, sec-16A.2, hmg-11, flcn-1, tag-65, dpy-10,
pals-31, tomm-20, nipa-1, pqn-41, ubxn-2, farl-11, taf-11.3, nhr-263, gst-13, lcmt-1, ctf-4, larp-5, glrx-10, mtm-3, csn-1, kin-20, clec-63, spat-2, sfxn-5, enpl-1, xnp-1, nhr-172, mak-2, atg9, sms-2,
let-858, aex-4, nhr-31, phf-10, mak-1, arrd-18, oac-54, trap-2, gcy-7, pas-4, cdl-1, ska-1, spd-2, lev-9, ama-1, copb-2, lin-17, gst-28, pqn-94, acs-13, sqrd-1, vpr-1, clh-5, csq-1, frm-4,
eppl-1, tbcb-1, rpl-14, ppfr-2, nhr-19, nlp-28, mdt-6, lbp-3, sek-4, lron-7, twk-5, eef-2, C15C8.7, klp-11, rpn-12, nos-3, let-92, unc-23, del-5, chst-1, mdt-1.2, dhs-8, unc-112, tofu-1, nhr-207,
ntl-11, ncs-2, hpo-26, rpt-2, alh-6, hsp-90, pigm-1, wdr-5.2, mys-1, rpl-31, aagr-1, acl-2, dpyd-1, hlb-1, syf-2, sec-16A.1, pms-2, dip-2, dnsn-1, maa-1, ints-2, gba-1, acs-11, eef-1B.1, ncx-6,
wht-7, pak-2, gcn-2, apm-1, ugt-17, cyn-11, mrpl-18, pyp-1, rpb-4, rig-1, sams-3, sup-9, ppm-1.A, tin-9.2, mtx-1, ugt-39, crt-1, zfp-3, arx-2, dcap-1, mel-26, sma-3, pdr-1, acl-6, elo-2,
sftd-3, gly-9, rde-10, set-21, enu-3.1, tiar-1, sfxn-1.5, txt-11, sdz-1, mms-19, ppgn-1, emc-6, mig-17, ndk-1, ttx-7, ucr-1, pho-11, ilys-5, nlp-29, rps-17, set-26, puf-9, nhr-159, ccar-1, cel-1,
dpm-3, scpl-3, nspf-1, rsp-2, ncs-3, rps-27, ugt-25, impt-1, npp-19, vha-9, nhx-4, pdzd-8, mif-3, pdhk-2, tag-325, tmed-1, marb-1, nhr-104, ucr-2.2, rom-5, smk-1, his-4, rnp-2, cox-10, nsun-1,
pbo-1, xnd-1, taf-6.2, nhr-56, dnj-29, gst-7, nuaf-1, asp-7, nstp-8, lmtr-3, his-71, slc-36.4, ifc-1, kbrl-1, glr-8, crml-1, spk-1, rnf-145, slc-25A37, twk-33, mrps-16, stip-1, msra-1, pfd-6, col-8,
nath-10, grl-11, rpl-38, sre-23, lem-2, cnp-3, rpn-3, nxf-1, nhr-40, clec-50, pygl-1, his-3, ets-6, cpi-2, hsp-16.2, rpl-5, haf-6, lep-2, dcp-66, haf-9, ugtp-1, nlp-40, erm-1, atad-3, eif-3.C,
tom-1, rsp-6, sma-6, dhrs-4, agef-1, cytb-5.1, rpn-5, gln-3, irg-4, oac-6, cyp-13A4, kcc-1, cct-6, suox-1, gcst-1, hrpl-1, cdk-11.2, miz-1, unc-1, ugt-9, abcf-2, mes-2, nhr-184, soc-2, sym-1,
cct-1, ulp-4, gcy-35, oac-7, apb-1, ubl-5, ugt-26, rbc-2, exo-1, hlh-1, htz-1, lpd-2, vab-19, kbp-3, ccdc-47, jnk-1, wrt-10, stn-1, max-1, col-38, nifk-1, uri-1, nhr-120, symk-1, sri-39,
sgn-1, grd-5, spp-5, ttll-5, car-1, sym-4, ttc-7, vps-37, copd-1, nhr-89, cec-3, natc-1, atn-1, rab-5, mdt-22, cpt-4, aakg-4, metl-1, srv-7, cutl-23, rpl-9, cyn-1, phf-14, vps-33.2, cls-2,
clp-4, irld-6, nas-10, men-1, cdk-5, tcer-1, ttr-3, knl-2, nfi-1, oac-51, ztf-13, duxl-1, hum-5, ile-2, hsb-1, exc-15, dscc-1, srbc-79, emre-1, rskn-1, cdc-6, snf-11, ran-4, dhhc-14, vnut-1,
ife-3, rpac-19, pfd-1, nol-10, mix-1, nhr-17, git-1, lgc-25, bath-42, sna-2, vps-33.1, phat-2, spp-4, wee-1.3, casy-1, mcm-10, unc-85, cblc-1, algn-6, pix-1, nmat-2, scpl-1, nhr-85, mcp-1, teg-1,
nhr-257, bmy-1, spds-1, plpp-1.3, fbxa-24, rabn-5, nol-56, smr-1, sgt-1, let-716, ugt-41, nog-1, lgl-1, clec-78, pals-24, arid-1, dgk-2, acox-1.1, deb-1, lgc-51, hxk-1, ubxn-3, pcn-1, mpk-2, mgat2,
chil-24, nsf-1, sds-22, taf-7.2, atgp-2, cyp-13B1, atg-16.2, eaf-1, fbxa-141, clec-104, abts-4, cogc-2, hat-1, npp-16, fkb-6, rbg-1, stdh-4, uba-2, nrde-2, coa-5, rpl-13, gln-1, acdh-13, gbb-2, eif-1,
tag-281, erfa-1, math-33, pcca-1, dhs-13, eif-1.A, gstk-2, bli-6, hsr-9, cogc-3, nhr-1, dbn-1, rps-21, best-1, set-16, ech-6, pde-6, lec-9, add-2, hars-1, amph-1, efl-1, otpl-3, pept-1, snt-2,
attf-3, ghi-1, apy-1, let-526, epg-8, mans-3, nra-2, acs-14, lsy-22, mog-3, nhr-232, wdfy-3, sesn-1, sta-2, sams-1, figl-1, maph-9, cyb-1, pqn-87, lsd-1, mab-3, rpl-8, kin-1, clec-43, sbp-1,
fau-1, srm-3, fbxa-79, grsp-2, cept-2, mars-1, lec-4, ftt-2, spp-8, dhhc-10, otub-2, mccc-1, sqt-3, dpy-27, unc-73, cup-14, gly-12, kbp-1, hira-1, spr-3, cJTB-like, fbxa-99, ppm-2, sco-1, mdt-19,
akap-1, clec-48, supr-1, tin-9.1, shc-1, ifd-1, ctsa-4.2, calf-1, pfd-5, sec-3, ran-5, zfp-1, mpdu-1, sec-12, rict-1, ifbp-1, dcn-1, cnk-1, cpsf-1, clec-76, gcy-28, sqd-1, nhr-80, cyp-33C6, aly-2,
rbg-3, rpl-7A, mec-10, fbxa-190, acox-1.5, ape-1, unc-69, prp-8, clpp-1, mtcu-2, ltah-1.2, gpx-5, sdha-1, cgt-3, praf-3, rpl-6, dli-1, nlt-1, panl-3, gst-33, srj-49, twk-13, rab-1, cyp-13A5, gpap-1,
nhr-48, nstp-10, rpl-19, hrpf-2, clc-1, atm-1, stc-1, kars-1, sri-5, cdf-2, nhr-54, yap-1, ipla-6, col-117, cysl-2, srh-166, mrps-35, str-12, gfi-3, nhr-50, fbxc-29, cyp-35A2, pcm-1, spe-39, dmd-7,
cdr-4, paa-1, asd-1, gob-1, rbr-2, fil-1, rpoa-12, dlhd-1, rfl-1, eas-1, rps-26, znf-207, scc-3, calm-1, str-31, nfya-1, tbc-7, timm-17B.1, grsp-1, krr-1, atf-6, upb-1, hmg-1.1, ipla-7, gbh-2,
fbxa-105, cku-80, spg-7, lis-1, pir-1, wts-1, gcc-1, sec-61.G, mcm-5, spcs-2, atf-2, hphd-1, rpl-36, crn-6, ife-4, nhr-90, ost-1, nspa-9, grd-13, wht-3, elt-2, dnj-5, paf-2, romo-1, duo-3,
ubql-1, nkat-3, srh-16, ekl-4, alfa-1, spd-5, disl-2, oac-46, spp-10, npp-14, dtmk-1, pbs-3, ins-12, lect-2, fbxa-65, hsp-6, frg-1, ubc-25, cyk-4, ugt-61, asm-3, ugt-49, dnj-9, smo-1, rfp-1,
rcor-1, ifet-1, jun-1, piga-1, plp-1, ostf-4, sptl-2, ify-1, xpa-1, bcl-7, cgt-2, cul-4, nhr-69, rpl-36A, cox-5A, nasp-2, eif-2Bepsilon, nid-1, ncbp-1, erp-44.1, sas-4, ppm-1.H, rpa-2, hrg-3, nuo-2,
glo-3, vps-32.1, tmem-107, hlh-11, eef-1B.2, nhr-11, osgl-1, bath-36, rab-14, pfkb-1.1, chil-23, smc-5, dpy-26, ceh-38, fip-4, ttc-4, pkg-2, gpa-9, atp-5, mbk-2, rod-1, lap-2, eif-3.E, him-17, gpa-12,
ckc-1, wwp-1, simr-1, dnpp-1, ceh-83, abcf-1, cyn-10, num-1, mcu-1, wdr-23, tag-72, daf-22, bir-2, cyc-2.1, hil-2, endu-2, klf-3, sek-3, pssy-1, emb-5, cyp-43A1, ppat-1, san-1, cct-7, rpl-35,
sti-1, tag-30, sec-5, nhr-258, hpo-34, rbg-2, nhr-270, hrpu-1, gid-8, fipp-1, rps-4, snx-1, scl-2, ced-11, fbxa-4, snr-2, ints-8, frm-10, mdh-2, eif-3.I, sucl-1, cap-2, lir-3, srx-21, gly-5,
lys-4, tbc-18, exos-3, pat-3, dao-5, kel-3, rbm-3.2, gbh-1, wrb-1, rbm-12, gcn-1, kle-2, hyls-1, cdc-42, scav-4, gst-20, orc-1, vha-1, rsl-24D1, mrpl-45, sax-1, calu-2, algn-5, tax-6, gsr-1,
immp-1, smp-2, mcm-4, lido-13, rbx-2, chat-1, ahsa-1, rpl-15, dad-1, lig-4, cogc-4, clec-265, mrpl-35, ruvb-1, acdh-7, bgal-2, ifp-1, aqp-11, rbd-1, apt-9, btb-9, kat-1, rde-8, hsp-60, lnp-1,
rpl-29, nit-1, swm-1, dlc-1, mab-20, mrpl-36, unc-33, pfd-3, SRP54, acdh-9, mrpl-12, ifo-1, rbx-1, kel-1, cyl-1, arrd-7, eef-1G, mlc-5, lsm-5, irg-3, stau-1, mtr-4, gld-2, lron-8, rnf-1,
nhr-34, zip-3, cdka-1, mrpl-47, snr-3, ufd-3, lec-11, imp-2, pck-2, cdc-73, sup-17, algn-13, nhr-178, ubc-12, mdf-1, mpst-3, pgp-9, nhx-5, comt-2, ugt-21, iff-2, nhr-10, cyn-3, tlp-1, tbx-2,
mec-17, let-630, zip-4, icd-1, pdi-3, ges-1, mom-1, nol-58, nhr-87, vps-25, ugt-66, lin-23, egl-9, lin-15B, ags-3, lst-6, ppk-3, hmit-1.3, ipla-2, rab-19, pmk-2, lim-8, pmt-1, reps-1, fmo-5,
sas-5, tmd-2, dot-1.1, clec-53, fbxa-63, lin-39, oac-3, clec-89, acs-16, swsn-1, syx-5, smg-8, srlf-1, nspc-17, npp-8, phm-2, mask-1, pes-5, ger-1, moe-3, unc-50, ani-1, cest-13, ubr-4, nhr-79,
elpc-2, malt-1, str-176, mcm-7, marc-6, mdl-1, rsr-1, cpna-5, hinf-1, rsu-1, kcc-2, snt-4, fli-1, rps-20, ppfr-1, bcc-1, sri-19, asb-2, prp-19, rpl-21, memb-1, imb-1, sqv-3, hosl-1, nhr-3,
col-149, rbm-5, rad-51, nhr-180, hpo-18, nas-19, ned-8, gstk-1, tba-2, clec-62, clec-218, cdk-11.1, dhs-2, hum-8, lpd-6, lbp-9, pgp-11, tres-1, snpc-4, ekl-5, mdt-18, dhc-1, larp-1, nep-26, ced-9,
gst-9, rpl-3, ech-1.1, swsn-6, ent-2, csn-5, mpc-2, psf-1, sta-1, nas-29, sax-2, mcrs-1, mel-46, hpo-15, elt-3, gar-2, pas-1, hmg-1.2, snr-1, lin-59, ttc-37, clec-67, myrf-1, srh-269, ugt-11,
ssb-1, kin-32, nhr-201, nhr-9, let-607, xrep-4, mrpl-49, nhr-132, cars-1, aha-1, dlat-1, eri-6/7, algn-14, kynu-1, dnc-2, dnj-28, zip-11, lex-1, oac-20, got-2.2, ctg-2, taf-11.1, rps-14, col-71, rps-15,
npp-20, rpl-26, clec-51, acox-3, lact-4, try-10, mmcm-1, serp-1.1, pbrm-1, erfa-3, cyp-25A2, nlp-27, oac-14, rps-3, cdc-14, srh-17, idhb-1, aakg-5, rbm-7, app-1, col-157, mre-11, dhs-20, tbc-14, rbc-1,
baf-1, folt-1, cnc-2, cyp-13A2, rop-1, mop-25.1, tag-267, dhhc-4, fbxc-44, gad-1, fbxa-153, madf-8, ipla-3, unc-80, ptc-1, trm-2A, dnj-19, irg-7, scav-6, pqn-39, smu-1, slc-25A21, bca-1, lact-2, ubq-2,
trak-1, tag-124, snpc-3.4, chch-3, set-2, dlk-1, sec-22, nhr-131, cyp-13A8, nep-25, eif-2Bbeta, plp-2, pbs-7, gly-13, pqbp-1.1, hex-2, unc-42, rps-18, gex-3, dhp-2, ekl-1, nurf-1, uba-5, rib-2, abcf-3,
chmp-7, mrps-18A, atx-2, dhs-6, let-99, zip-12, mocs-1, egl-21, lipl-2, nac-1, fntb-1, exos-2, clec-49, trpp-9, din-1, sma-2, nhr-141, nprt-1, arv-1, fic-1, sdc-1, rbpl-1, cpr-6, tars-1, ssup-72,
brc-1, kbp-4, lys-7, ugt-50, ttr-36, akap-17A, nlp-47, gly-20, dhhc-7, cpi-1, best-24, skn-1, ncs-4, spn-4, har-1, cacn-1, cyn-4, ztf-9, svh-2, fah-1, rde-3, nep-8, aars-1, alh-12, nstp-6,
vpat-1, cyp-33E2, daf-10, tub-2, wrm-1, spd-1, rps-11, copz-1, wapl-1, tin-13, lgg-1, ptr-6, mtss-1, rpl-41.2, hsp-17, atp-1, sld-2, cpf-2, srlf-36, col-72, hrpa-1, try-3, dnj-10, dif-1, hmgr-1,
lbp-5, dna-2, attf-2, osta-3, aip-1, cyp-37B1, vha-15, nstp-5, mrpl-28, tag-353, dab-1, smc-6, mesp-1, mes-3, nhr-202, serp-1.2, ogt-1, fat-6, xdh-1, tatn-1, prpf-4, tufm-2, pitp-1, unc-105, mboa-3,
ile-1, rde-4, mrg-1, ttr-41, zip-9, cyp-29A2, unc-36, lem-4, twk-26, prcc-1, col-2, cdc-48.1, fat-3, mai-2, orc-5, dnj-13, cest-3, dagl-2, rab-11.1, hel-1, ocrl-1, ugt-2, sid-3, npp-7, cdr-6,
lpd-7, hrpr-1, tmem-135, trx-3, his-41, cyp-29A4, hxk-3, dyn-1, rbf-1, pmp-4, scyl-1, cdk-7, pgp-12, pafo-1, swt-3, fipr-17, ehbp-1, glt-1, clec-224, aak-2, imb-3, atg-18, taf-8, mrpl-20, mrps-24,
eat-16, paqr-1, nhr-154, cpl-1, saps-1, ugt-62, cash-1, mtch-1, ubxn-6, acs-22, col-172, mob-2, col-62, hmgs-1, rft-2, aqp-10, mfsd-6, srx-125, hpo-11, ppm-1.G, sre-1, lipl-3, aagr-2, dct-11, rpl-11.2,
pat-10, swsn-3, nhr-145, nspe-5, act-4, tbg-1, klp-20, sma-10, ttr-26, skr-1, Y74C10AM.1, taf-12, ubr-5, vrp-1, cyp-34A9, atf-7, hach-1, ech-5, rsa-2, ehs-1, nhr-55, ceclc-5, got-1.2, edc-4, clec-186,
eor-2, ugt-53, bud-31, nhl-3, unc-26, ttr-37, hlh-30, srz-62, rpl-22, adm-4, fubl-3, ric-7, sod-2, sbt-1, tgn-38, vha-16, sec-61.B, vps-45, zip-10, madf-9, mppb-1, nhr-228, chk-1, fbxa-3, pxd-1,
thoc-7, nhr-175, unk-1, tag-321, vha-13, klf-1, nhr-99, rrsr-1, ubc-7, srw-54, tbck-1, sin-3, ugt-33, top-2, nra-3, gss-1, dhs-18, nhr-121, sip-1, klo-1, fbxa-64, gpx-1, nlp-34, lig-1, hil-3,
asg-2, ins-14, lin-46, dct-8, unc-37, dhs-28, ugt-63, fum-1, urm-1, crh-2, acs-21, cpf-1, asp-13, ttll-15, immt-1, gcsh-1, cpn-4, rps-15A, chaf-2, spat-1, efr-3, cebp-2, gut-2, tmed-10, fbxa-90,
seip-1, atg-9, btb-14, pqn-80, dct-17, col-147, nspe-8, npp-12, tag-280, kvs-3, ret-1, emb-8, srr-10, dhp-1, ckb-4, his-24, gmeb-1, mcm-2, gmps-1, rnh-2, rpn-9, nhr-155, unc-43, nxt-1, otub-1,
piit-1, ftn-1, tag-322, dur135, lgg-2, glr-6, unc-94, efhd-1, spas-1, ints-4, pifk-1B, pinn-1, anmt-2, jmjc-1, cyc-1, asp-12, oac-32, ocr-3, lys-8, nhr-74, lam-1, rpia-1, ragc-1, dpy-20, jmjd-4,
szy-20, clec-140, rps-8, mes-6, hcp-3, ippk-1, rsp-7, chd-7, hif-1, mrpl-37, pcaf-1, smu-2, arrd-22, tbcd-1, elt-1, drr-2, ets-4, pigl-1, nkb-1, nhr-142, fubl-2, isy-1, trpl-5, lys-1, dld-1,
eif-3.H, fbxc-33, acin-1, nhr-256, cup-2, xbx-6, cpr-1, rpl-39, mtm-5, rad-23, pdfr-1, noah-1, mrpl-40, exos-4.1, lin-53, ugt-12, dct-18, met-1, nhr-182, pabp-2, gpdh-1, FKBP-2, mvk-1, hst-2, nhr-206,
fkh-9, thoc-5, nhr-203, asic-2, cbp-1, arp-11, cap-1, pitr-1, jhdm-1, phb-2, sec-15, gst-22, cbp-2, rrf-2, uev-1, unc-60, bag-1, pqn-70, snpn-1, sym-3, pqn-27, pola-1, rpl-28, dpy-22, ash-2,
rnr-1, arf-6, ddx-17, rbbp-5, asp-8, aco-2, best-14, rps-24, C51G7.1, nfx-1, tank-1, lea-1, gsp-2, nhr-66, rpl-12, aakg-3, rars-1, par-3, pde-12, vars-1, tre-1, dod-21, cyn-7, bath-38, elo-6,
nmad-1, ints-9, clec-72, srr-2, lbp-7, rps-10, nmtn-1, srsx-34, mff-2, pha-4, mct-3, fln-2, nhr-158, mbk-1, ctsa-1.1, adk-1, gap-3, cyp-33C9, asah-2, gba-2, unc-14, unc-11, anmt-1, gfm-1, athp-1,
nhr-119, nlp-31, lin-9, rps-29, pah-1, sars-2, etr-1, set-6, cye-1, cup-5, fbxc-23, nhr-255, lntl-1, rps-25, ceh-22, asp-5, cpg-9, pig-1, cyp-33C7, nhr-130, nhr-225, tsp-21, vem-1, csc-1, eif-3.D,
spe-48, pash-1, skr-3, cyld-1, ugt-28, comt-5, lact-6, mrps-17, nbet-1, vgln-1, fkb-1, rpb-7, twk-24, akt-2, suco-1, his-1, agl-1, rps-3A, snap-1, nrde-4, rpl-37A, cox-4, natc-2, tag-342, dhs-25,
nhl-1, hyl-2, ram-2, cdt-2, ptr-24, txt-13, nhr-13, ras-2, dnj-23, aco-1, smc-3, rfc-1, egl-4, rpl-7, nhr-133, pek-1, sdc-2, nfyc-1, ttr-2, cyp-33E1, unc-116, atp-2, sws-1, mce-1, ruvb-2,
pkc-3, mex-1, cyp-33C5, mrpl-15, nhr-46, rpb-12, snx-13, col-144, trap-1, ucr-2.1, glt-5, nhr-47, nhr-208, unc-16, mai-1, scav-3, mafr-1, ift-81, srbc-5, pqn-20, eel-1, klp-18, pmp-5, rga-4, irg-2,
lem-3, atfs-1, ent-4, hsp-12.6, vang-1, fcho-1, hmbx-1, hrpk-1, saeg-1, nucb-1, nhr-84, madf-6, nhr-237, cyp-33C8, mup-2, kqt-2, agt-2, tir-1, gfat-1, tag-266, ran-1, alh-1, ubc-18, mdt-8, fbxa-76,
phip-1, daf-15, ears-2, rps-5, ins-39, mib-1, mpz-3, srd-44, hil-7, sec-61.A, ife-2, hid-1, cpg-8, mrps-31, rtcb-1, npp-23, try-5, prx-19, uggt-1, eif-2Bdelta, pph-4.1, spe-17, smg-2, ptp-4A2, hrpu-2,
nhr-212, gta-1, pvf-1, lmd-2, nhx-1, cpd-1, rpl-24, strl-1, let-2, lsy-13, clec-4, oac-49, zipt-9, efk-1, cee-1, dhs-21, crh-1, mif-4, hsp-110, mrp-2, unc-115, nhr-177, trm-1, ceh-79, gst-38,
rpl-18, oga-1, srh-83, dcaf-1, faah-2, rund-1, rab-3, ant-1.2, cebp-1, irld-11, txt-14, isp-1, mrpl-9, gba-3, dog-1, gtsf-1, ubc-9, exc-5, pho-14, ufd-2, acy-3, tent-5, lim-9, dnj-22, spp-3,
btbd-10, nhr-25, rfc-4, nhr-148, ugt-20, vha-8, pus-1, grp-1, asm-2, mob-3, mdh-1, ccz-1, hst-6, vps-24, ora-1, wrt-3, cids-2, zig-1, mek-5, lido-1, misc-1, pqn-21, ugt-4, ekl-6, clu-1,
lpr-4, scc-1, srh-2, acl-3, ajm-1, mut-15, ubc-3, nhr-112, nhr-43, mev-1, wdr-46, nhr-168, acs-12, fbxb-88, lin-28, nhr-169, txbp-3, pch-2, cpt-2, tag-18, jtr-1, usp-14, abhd-3.2, allo-1, hda-11,
rpb-11, comt-4, fld-1, knl-3, ttr-45, ipla-1, hrg-1, rpl-34, cysl-3, twk-25, rps-28, unc-52, puf-12, cal-1, lst-5, nuo-1, rme-1, haf-7, dhs-14, nlp-24, arrd-8, ctsa-1.2, sftb-1, vdac-1, mog-4,
pyr-1, tftc-1, aipl-1, set-4, nhr-78, sgk-1, fbxc-19, fbxb-85, mup-4, trap-3, lin-13, cox-5B, rpt-4, unc-54, hut-1, tag-96, fars-1, skr-16, fbxa-72, phf-34, tasp-1, rgr-1, ivns-1, scc-2, lsm-6,
pfn-3, smcl-1, ugt-31, rpl-35A, npr-23, col-10, abtm-1, sem-5, trr-1, sop-2, nhr-179, lin-38, dhs-1, mca-1, nhr-65, hpk-1, amx-3, emr-1, atp-4, hip-1, vhp-1, fbxa-134, rde-2, islo-1, lin-54,
mans-1, epg-6, snr-6, let-721, dnj-14, sir-2.1, xbx-9, ari-1.4, ints-5, mma-1, eri-7, exos-9, uvs-1, aps-2, smd-1, gtbp-1, idhg-2, sys-1, ins-7, ssu-2, rps-23, cdgs-1, pcp-3, alg-2, nhr-27,
cox-14, ttb-1, pigb-1, ccch-3, lin-49, mbf-1, pelo-1, adah-1, cest-4, cdk-9, gst-44, unc-25, sam-4, snu-66, sms-3, rab-18, rnf-121, sor-3, tag-294, asd-2, snf-6, lin-40, grsp-3, spp-18, agxt-1,
ego-2, pisy-1, tag-123, nmgp-1, nhr-137, cisd-1, mrps-7, daf-14, nhr-152, fce-2, nipi-3, ercc-1, rpl-32, snr-4, moa-2, emb-4, sre-48, cpr-3, spc-1, lin-7, ptr-13, toe-2, snrp-40.1, dlst-1, best-23,
nhr-161, cdr-2, rps-13, skr-19, nhr-88, adr-1, lido-7, ubc-6, pxn-1, nhr-291, rpl-23A.2, nduf-9, sly-1, rbm-3.1, cct-5, idha-1, act-5, rpt-6, ced-5, coq-1, mrpl-23, noca-1, pap-1, mig-22, lit-1,
his-2, par-2, rpl-4, hgap-2, acs-7, pat-4, ast-1, gpr-2, his-35, rps-19, cysl-1, lsm-7, nape-1, gfi-2, nhr-251, tag-340, hex-3, mrpl-1, abhd-11.2, pfd-4, tbc-11, peb-1, coa-3, cest-5.1, aka-1,
taf-10, egl-44, hpr-17, clec-150, dhhc-1, smgl-2, eea-1, hda-6, ima-2, pde-4, unc-76, nrd-1, rbm-26, tps-2, ikb-1, npp-5, gst-12, hsp-3, txdc-9, gsy-1, fbxa-128, kin-3, slrp-1, wdr-5.3, spe-46,
mlc-1, dnc-1, nhr-12, ugt-19, rpap-2, ceh-23, gst-42, atp-3, sup-36, vps-4, sdc-3, cwc-15, hpo-35, sup-10, evl-14, abhd-5.2, lin-36, srpa-68, rps-12, usp-39, mab-5, sir-2.2, cyp-35C1, cest-25, abl-1,
rnp-6, grd-3, cpn-3, fbp-1, clec-115, dnj-11, mics-1, mpz-5, mrp-3, asp-1, ugt-13, ceh-100, mekk-3, dnj-12, umps-1, sup-35, pck-1, hsp-16.41, ncs-5, polh-1, swp-1, alg-5, fbxb-96, hacd-1, rae-1,
chaf-1, grd-10, twk-10, ugt-58, zyg-1, metl-6, unc-98, spp-13, pfs-2, cyn-8, dpy-23, sre-27, xpo-1, dnj-16, ndc-80, perm-3, dhs-11, ift-43, rga-2, prx-6, npp-22, twk-43, pry-1, nhr-193, clic-1,
rme-4, rpn-2, srh-89, alh-9, nep-22, papl-1, ska-3, nlp-4, nhr-94, asp-2, rhy-1, pgp-1, tag-77, fmo-2, pmp-3, mdt-26, acs-19, nhr-60, cox-6B, cct-8, dct-7, pan-1, pcmd-1, mat-1, rga-8,
fkh-7, sec-24.1, mcd-1, npp-13, srr-8, rbm-25, madf-11, exoc-7, nsy-1, zip-1, fipr-21, pptr-2, wip-1, rpb-8, nhr-196, rmd-2, sma-1, pbs-1, tbb-1, gpcp-2, utp-20, rtfo-1, lmp-1, rbmx-2, shk-1,
pud-3, unc-40, rpl-18A, ric-19, sdhd-1, rpl-23, ugt-64, aat-7, rga-1, cld-9, oatr-1, ceh-99, cnnm-2, ech-2, gst-14, rbm-39, eef-1A.1, elt-7, rps-27A, mfb-1, tpa-1, mig-5, hgo-1, ima-1, zip-2,
lin-5, daao-1, snx-17, slc-46A, dvc-1, cox-6A, daf-31, aakb-2, uggt-2, tpp-2, srh-76, dct-16, cam-1, cra-1, nhr-68, ugt-7, fbxb-58, kgb-1, spr-2, txdc-12.1, npp-18, gpa-1, nhr-252, daf-1, cdk-12,
cey-2, tsn-1, unc-89, glit-1, cest-24, fbxa-61, nduf-2.2, let-23, nhr-8, spr-1, cest-10, fib-1, rom-4, dph-2, lys-2, lipl-1, dnj-7, fan-1, rpb-3, gpa-7, rpc-1, str-39, lin-45, cnb-1, phat-6,
manf-1, dur-1, arrd-3, ilkp-1, micu-1, mrck-1, lsy-2, pas-5
